Organism: Homo sapiens
Source: miEAA, miRPathDB GO Biological process mature

microRNAs (1):
- hsa-miR-22-3p

microRNA set: negative regulation of smoothened signaling pathway involved in dorsal/ventral neural tube patterning
